GO term: regulation of ARF protein signal transduction
Species: Aspergillus nidulans FGSC A4
Database: Gene Ontology annotations
Description: Any process that modulates the frequency, rate or extent of ARF protein signal transduction.
Identifier: GO:0032012
Parent terms: is a regulation of small GTPase mediated signal transduction
Regulates: regulates ARF protein signal transduction
Aspect: biological process
Evidence codes: IBA biological aspect of ancestor; IEA electronic annotation

Genes annotated directly (1):
- ANIA_02222 (GTPase-activating protein GCS1): involved in, IBA

Genes annotated directly: involved in, IEA (4):
- ANIA_00112 (Arf family guanine nucleotide exchange factor geaA)
- ANIA_03438 (Sec7 domain protein)
- ANIA_06120 (Arf family guanine nucleotide exchange factor SYT1)
- ANIA_06709 (Arf family guanine nucleotide exchange factor SEC7)
